microRNA set: GO0005825 half bridge of spindle pole body
Species: Homo sapiens
Database: miEAA, miRWalk GO mature

microRNAs (5):
hsa-let-7b-5p, hsa-miR-484, hsa-miR-23b-3p, hsa-let-7a-5p, hsa-miR-16-5p
